Organism: Homo sapiens
Source: miEAA, NPInter mature

microRNAs (7):
hsa-miR-132-3p, hsa-miR-185-3p, hsa-miR-224-5p, hsa-miR-485-3p, hsa-miR-494-3p, hsa-miR-6884-5p, hsa-miR-877-3p

microRNA set: RP11-1109F11.3
